Organism: Homo sapiens
Source: Rat Genome Database Pathway Ontology annotations
Evidence codes: ISO sequence orthology; TAS traceable author statement

Genes annotated directly (15):
- AGT (angiotensinogen): TAS PMID:16141358
- AGTR1: TAS PMID:10977869; ISO PMID:12446719; ISO PMID:14559250; 1 more
- AGTRAP: ISO PMID:17875818
- ARAP1 (ArfGAP with RhoGAP domain, ankyrin repeat and PH domain 1): ISO PMID:14559250
- ARRB1 (arrestin beta 1): TAS PMID:16304060
- ARRB2 (arrestin beta 2): TAS PMID:16304060
- GNA11 (G protein subunit alpha 11): TAS PMID:16141358
- GNAQ (G protein subunit alpha q): TAS PMID:16141358
- GRK2 (G protein-coupled receptor kinase 2): TAS PMID:16304060
- GRK3 (G protein-coupled receptor kinase 3): TAS PMID:16304060
- GRK5 (G protein-coupled receptor kinase 5): TAS PMID:16304060
- GRK6 (G protein-coupled receptor kinase 6): TAS PMID:16304060
- JAK2 (Janus kinase 2): ISO PMID:9287353; ISO PMID:9314843
- RGS2 (regulator of G protein signaling 2): TAS PMID:12588881
- TYK2 (tyrosine kinase 2): ISO PMID:9314843

Pathway: angiotensin II signaling pathway via AT1 receptor
Angiotensin II signaling through the angiotensin type 1 receptor (AT1) activates downstream signaling pathways and elicits a broad range of physiological responses. It is involved in the regulation of blood pressure and volume, water and electrolyte balance and exerts a potent vasoconstrictive effect.
Identifier: PW:0000527
Parent terms: is a angiotensin II signaling pathway
